# PMC9997923-pone.0281061.s002.xlsx-mRNA up-GeneSymbol

Organism: Homo sapiens
Source: Enrichr library Rummagene signatures
Set type: gene sets mined from supplementary tables of open-access papers
Resource: https://rummagene.com/

Labelled up (503):
AADAC ABCD2 ABHD5 ACAN ACER3 ACIN1 ACTA1 ACVR1C ADAM12 ADAMTS9 ADGRF5 ADGRL4 ADIPOQ AHCTF1 AIM2 ALDH1A3 ALDH1L1 ANGPTL2 ANGPTL8 ANLN ANTXR1 ANXA2 ANXA2P2 APOC2 APOD
APOE AQP3 ARG2 ARHGAP11A ASCC3 ASPH ASPN BACE2 BATF BBOX1 BDKRB1 BIRC5 BMAL1 BST2 C1S C4A C4B C4B_2 CA2 CA8 CACUL1 CALD1 CAMK2D CAMP CCDC149
CCDC169 CCDC184 CCIN CCL19 CCL20 CCN2 CCNB2 CD209 CD248 CD40LG CDC45 CDIN1 CENPN CFAP300 CFB CFH CFHR3 CFHR4 CFL2 CHMP4C CHRDL1 CHRDL2 CHRFAM7A CHRM3 CHRNA3
CHRNA7 CHRND CHST2 CIDEC CLDN1 CLEC12A CLEC12B CLMP CMA1 CMPK2 CNMD CNRIP1 COL6A2 COL6A3 CP CREB5 CRISPLD1 CSTB CTSK CXCL14 CXCL5 CXCL6 CYRIA DCLK3 DDX43
DEFB1 DGAT2 DGKG DHRS9 DIPK1C DKK2 DLGAP5 DLX5 DMAC2L DMD DNAH14 DNAJC3 DOCK11 DPH3 DPH3P1 DRD5 DYNC1I1 EDIL3 EIF2AK2 ELOVL6 ENDOV EPOP EPSTI1 ERO1A EYA4
F13A1 F2RL1 FABP2 FABP4 FABP5 FABP5P3 FAM43B FAP FCGR1A FCGR1BP FCGR2A FCGR2B FCGR2C FGF20 FGF23 FGFBP1 FHIP2A FHL1 FIBIN FILIP1 FKBP11 FNDC4 FOLH1 FOLH1B FOXD4
FOXD4L1 FOXD4L3 FOXD4L4 FOXD4L5 FOXD4L6 FOXL1 FOXS1 FZD10 GABRR2 GAL GAP43 GBP1 GBP2 GBP3 GCC2 GCH1 GCSAM GEM GFPT2 GJB4 GLIPR1 GLYAT GNG12 GPAM GPR160
GPR171 GPR174 GPT2 GRAMD2B GRIK2 GSTZ1 H1-2 H2AC4 H2AC8 H2BC5 H4C1 H4C11 H4C12 H4C13 H4C14 H4C15 H4C16 H4C2 H4C3 H4C4 H4C5 H4C6 H4C8 H4C9 HAPLN1
HBB HBD HBG1 HBG2 HCAR2 HCAR3 HEMK2 HILPDA HLA-DRB1 HLA-DRB3 HLA-DRB4 HLA-DRB5 HMOX1 HOPX HP HPGD HPR HRH4 HSPA13 HSPH1 IFI27 IFI27L1 IFI27L2 IFI44 IFI44L
IFIH1 IFIT3 IFNAR1 IGF1 IGFBP1 IGFBPL1 IGFL2 IGFL3 IGFL4 IKBIP IL10RB IL2 IL20RA INMT INSM1 INSM2 IP6K3 ISG15 ISG20 ITIH2 ITIH5 JCHAIN KCP KCTD15 KIF20A
KLHDC7B KPNA2 KRT7 KRTAP19-1 KRTAP19-3 KRTAP19-5 KRTAP19-6 KRTAP5-10 KRTAP5-2 KRTAP5-4 KRTAP5-7 KRTAP5-8 L1TD1 LACC1 LAMP5 LGALS12 LOX LPL LRRC17 LSMEM1 LTBP1 LY96 MAN1A1 MAPK1 MASP1
MBNL3 MBP MEDAG MELTF MGST1 MID2 MLLT11 MLXIPL MME MOCOS MOG MPZL1 MPZL2 MRAP MSR1 MT1X MT2A MX1 MX2 MYL2 MYL3 MYLK MYO1B MZB1 NAP1L2
NETO2 NEXN NFE2L3 NMB NMU NNMT NOG NOP56 NPPB NPPC NQO1 NT5E NTRK3 NUDT10 NUDT11 NUDT5 OAS1 OAS2 OIT3 OLR1 OMD OPN1SW OR10G4 OR10G8 OR10G9
OR2B6 OR8D4 OXCT2 OXGR1 P2RY10 PAFAH1B2 PARP9 PCK2 PCLAF PCOLCE PCP4 PCSK6 PDK3 PDLIM3 PF4 PF4V1 PFKFB4 PLA2G2A PLA2G4C PLAAT5 PLAUR PLEK2 PLEKHB2 PLEKHG1 PLEKHH2
PLSCR1 PNP POGLUT1 POSTN PPARG PPBP PPP1R3F PPP2R1B PRR32 PRR9 PRSS23 PSAT1 PSMG1 PTGER3 PTHLH PTN PTTG1 PTTG2 PTTG3P PYGL QPCT QRFPR RAB31 RAB33A RARRES1
RBP4 RCN1 RCVRN RFPL1 RFPL2 RFPL3 RFPL4A RFPL4AL1 RGS4 RHCE RHD RIGI RNASE2 RNASE3 RPAIN RPL3L RPL7L1 RPRM RPS4X RRM2 RSAD2 RTN4 RUNX1 S100B SAA1
SAA2 SACK1D SAMD9L SCD SCRG1 SERPINA5 SESN3 SETD4 SFRP4 SGK2 SHC3 SIGLEC10 SIGLEC11 SIGLEC16 SKA3 SLAMF1 SLC16A13 SLC19A3 SLC2A13 SLC38A5 SLC39A2 SLC5A7 SLCO1C1 SLPI SNAP25
SOWAHA SP110 SPATA22 SPATA9 SPC25 SPP1 SPRR2A SPRR2B SPRR2D SPRR2E SPRR2F SPRR2G SPRTN SRPX2 SSC5D SSTR2 STAT1 STEAP1 STEAP1B STK32A STK38L STOX1 SUSD1 TANK TF
TFPI TFPI2 THBS2 THRB THRSP TIGAR TIMP1 TIMP4 TNFAIP6 TNFRSF10A TNFRSF10B TNFRSF10C TNFRSF10D TNFRSF11B TNN TPBG TPM3 TPM4 TRAPPC10 TRPC6 TRPM1 TSLIG3B TSPAN8 TUBA8 TYMS
UBE2T UCP1 UGT2B10 UGT2B11 UGT2B15 UGT2B17 UGT2B28 UGT2B4 UGT2B7 ULBP1 ULBP2 ULBP3 UPK1B UPK3B USP18 USP41P VCAN VIT VMO1 VSIG2 VWDE WBP2NL WDR4 WFDC2 WIF1
WIPF3 XAF1 ZNF423

Study: PMC9997923
